# CHEMBL187367

Organism: Homo sapiens
Source: DSigDB
Evidence: Therapeutic Target Database

Inhibitor (4):
- DRD1 (dopamine receptor D1)
- DRD3 (dopamine receptor D3)
- DRD4 (dopamine receptor D4)
- DRD5 (dopamine receptor D5)
